Organism: Mus musculus
Source: CellMarker 2.0
Tissue: Blood
Condition: normal

Marker genes (4):
- Irf8 (interferon regulatory factor 8): experiment (PMID 33320841)
- Jchain (immunoglobulin joining chain): experiment (PMID 32877675)
- Dntt (deoxynucleotidyltransferase, terminal): experiment (PMID 32877675)
- Ly6d (lymphocyte antigen 6 family member D): experiment (PMID 33320841)

Cell type: Lymphoid progenitor cell, Blood
Cell Ontology: CL:0000838
Papers: Controlled Cycling and Quiescence Enables Efficient HDR in Engraftment-Enriched Adult Hematopoietic Stem and Progenitor Cells. Cell reports 2020 (PMID 32877675) | A road map from single-cell transcriptome to patient classification for the immune response to trauma. JCI insight 2020 (PMID 33320841)
